PMC5083212-NIHMS69767-supplement-Supplementary Table 1.xlsx-Sup Table1-Supplementary Table 1 Human Brain And Nervous System Pathologies Associated With Genes Present In The TSHZ3 Coexpression Module TSHZ3
Homo sapiens, Enrichr library Rummagene transcription factors

Study: PMC5083212
Set type: gene sets mined from supplementary tables of open-access papers
Resource: https://rummagene.com/

Genes (50):
- SEMA3A (semaphorin 3A)
- TSHZ3 (teashirt zinc finger homeobox 3)
- LMO7 (LIM domain 7)
- TMEM108 (transmembrane protein 108)
- B3GALT2 (beta-1,3-galactosyltransferase 2)
- SATB1 (SATB homeobox 1)
- FRMD3 (FERM domain containing 3)
- SOX5 (SRY-box transcription factor 5)
- KCNA6 (potassium voltage-gated channel subfamily A member 6)
- SLA (Src like adaptor)
- ISLR2 (immunoglobulin superfamily containing leucine rich repeat 2)
- KHDRBS3 (KH RNA binding domain containing, signal transduction associated 3)
- ARMH4 (armadillo like helical domain containing 4)
- MEF2C (myocyte enhancer factor 2C)
- GAREM1 (GRB2 associated regulator of MAPK1 subtype 1)
- SATB2 (SATB homeobox 2)
- SPIRE1 (spire type actin nucleation factor 1)
- PRDM8 (PR/SET domain 8)
- DPP4 (dipeptidyl peptidase 4)
- ARL4D (ARF like GTPase 4D)
- GRIK3 (glutamate ionotropic receptor kainate type subunit 3)
- MYO5B (myosin VB)
- RAP2A (RAP2A, member of RAS oncogene family)
- EML1 (EMAP like 1)
- TBR1 (T-box brain transcription factor 1)
- NEUROD6 (neuronal differentiation 6)
- OSBPL10 (oxysterol binding protein like 10)
- TIAM2 (TIAM Rac1 associated GEF 2)
- KLHL1 (kelch like family member 1)
- NEUROD2 (neuronal differentiation 2)
- UNC5D (unc-5 netrin receptor D)
- ADRA2A (adrenoceptor alpha 2A)
- MARK1 (microtubule affinity regulating kinase 1)
- GRM2 (glutamate metabotropic receptor 2)
- FLRT2 (fibronectin leucine rich transmembrane protein 2)
- NR4A2 (nuclear receptor subfamily 4 group A member 2)
- RPRM (reprimo, TP53 dependent G2 arrest mediator homolog)
- EMX1 (empty spiracles homeobox 1)
- FEZF2 (FEZ family zinc finger 2)
- SLC44A5 (solute carrier family 44 member 5)
- NOL4 (nucleolar protein 4)
- NELL2 (neural EGFL like 2)
- CDH3 (cadherin 3)
- FAM81A (family with sequence similarity 81 member A)
- BCL11A (BCL11 transcription factor A)
- NTSR1 (neurotensin receptor 1)
- SCUBE1 (signal peptide, CUB domain and EGF like domain containing 1)
- FOXG1 (forkhead box G1)
- AFF3 (ALF transcription elongation factor 3)
- ST3GAL1 (ST3 beta-galactoside alpha-2,3-sialyltransferase 1)
